# protein localization to perinuclear region of cytoplasm (GO:1905719)

Organism: Homo sapiens
Source: miEAA, GO Annotations indirect mature

microRNAs (264):
hsa-let-7d-3p, hsa-let-7e-3p, hsa-let-7e-5p, hsa-miR-1-3p, hsa-miR-106a-5p, hsa-miR-106b-5p, hsa-miR-1224-3p, hsa-miR-1234-3p, hsa-miR-1245a, hsa-miR-1247-3p, hsa-miR-1252-3p, hsa-miR-1273c, hsa-miR-1273h-5p, hsa-miR-1277-5p, hsa-miR-1289, hsa-miR-129-5p, hsa-miR-1297, hsa-miR-1304-3p, hsa-miR-1304-5p, hsa-miR-1307-3p, hsa-miR-132-3p, hsa-miR-134-3p, hsa-miR-139-5p, hsa-miR-143-3p, hsa-miR-146a-5p,
hsa-miR-146b-5p, hsa-miR-149-3p, hsa-miR-150-5p, hsa-miR-1538, hsa-miR-16-5p, hsa-miR-17-3p, hsa-miR-17-5p, hsa-miR-181a-3p, hsa-miR-181a-5p, hsa-miR-181b-5p, hsa-miR-181c-5p, hsa-miR-181d-5p, hsa-miR-1827, hsa-miR-186-3p, hsa-miR-190a-3p, hsa-miR-1910-3p, hsa-miR-192-5p, hsa-miR-1976, hsa-miR-19a-5p, hsa-miR-19b-1-5p, hsa-miR-19b-2-5p, hsa-miR-204-3p, hsa-miR-2052, hsa-miR-20a-5p, hsa-miR-20b-5p,
hsa-miR-2115-5p, hsa-miR-212-3p, hsa-miR-215-5p, hsa-miR-218-2-3p, hsa-miR-218-5p, hsa-miR-219b-3p, hsa-miR-24-3p, hsa-miR-2467-3p, hsa-miR-25-5p, hsa-miR-2681-5p, hsa-miR-26a-5p, hsa-miR-26b-5p, hsa-miR-27b-5p, hsa-miR-302a-3p, hsa-miR-302b-3p, hsa-miR-302c-3p, hsa-miR-302d-3p, hsa-miR-302e, hsa-miR-302f, hsa-miR-30b-3p, hsa-miR-3120-3p, hsa-miR-3125, hsa-miR-3136-3p, hsa-miR-3160-5p, hsa-miR-3178,
hsa-miR-3192-5p, hsa-miR-3197, hsa-miR-3198, hsa-miR-324-5p, hsa-miR-326, hsa-miR-330-5p, hsa-miR-335-5p, hsa-miR-3529-3p, hsa-miR-3612, hsa-miR-3613-3p, hsa-miR-3652, hsa-miR-3655, hsa-miR-3664-3p, hsa-miR-3664-5p, hsa-miR-3683, hsa-miR-3689a-3p, hsa-miR-3689b-3p, hsa-miR-3689c, hsa-miR-371a-5p, hsa-miR-371b-5p, hsa-miR-372-3p, hsa-miR-372-5p, hsa-miR-373-3p, hsa-miR-373-5p, hsa-miR-378a-5p,
hsa-miR-383-3p, hsa-miR-3916, hsa-miR-3925-5p, hsa-miR-3929, hsa-miR-3978, hsa-miR-423-5p, hsa-miR-4279, hsa-miR-4284, hsa-miR-4294, hsa-miR-4305, hsa-miR-4309, hsa-miR-4314, hsa-miR-4327, hsa-miR-4430, hsa-miR-4433a-3p, hsa-miR-4453, hsa-miR-4465, hsa-miR-4478, hsa-miR-4486, hsa-miR-4505, hsa-miR-4508, hsa-miR-452-5p, hsa-miR-4534, hsa-miR-4537, hsa-miR-4538,
hsa-miR-4638-5p, hsa-miR-4639-3p, hsa-miR-4646-5p, hsa-miR-4649-3p, hsa-miR-4662a-5p, hsa-miR-4676-3p, hsa-miR-4695-5p, hsa-miR-4708-5p, hsa-miR-4712-3p, hsa-miR-4712-5p, hsa-miR-4719, hsa-miR-4722-3p, hsa-miR-4722-5p, hsa-miR-4728-5p, hsa-miR-4731-5p, hsa-miR-4745-3p, hsa-miR-4747-3p, hsa-miR-4762-5p, hsa-miR-4764-3p, hsa-miR-4768-3p, hsa-miR-4770, hsa-miR-4777-5p, hsa-miR-484, hsa-miR-485-5p, hsa-miR-500b-3p,
hsa-miR-5011-5p, hsa-miR-5087, hsa-miR-5089-5p, hsa-miR-5093, hsa-miR-510-3p, hsa-miR-510-5p, hsa-miR-512-3p, hsa-miR-512-5p, hsa-miR-514a-5p, hsa-miR-518a-5p, hsa-miR-518d-5p, hsa-miR-518e-5p, hsa-miR-518f-5p, hsa-miR-519a-5p, hsa-miR-519b-5p, hsa-miR-519c-5p, hsa-miR-519d-3p, hsa-miR-520a-3p, hsa-miR-520b-3p, hsa-miR-520c-3p, hsa-miR-520c-5p, hsa-miR-520d-3p, hsa-miR-520e-3p, hsa-miR-520g-3p, hsa-miR-520h,
hsa-miR-522-5p, hsa-miR-523-5p, hsa-miR-526a-5p, hsa-miR-526b-3p, hsa-miR-527, hsa-miR-541-3p, hsa-miR-541-5p, hsa-miR-548e-5p, hsa-miR-548l, hsa-miR-548n, hsa-miR-556-5p, hsa-miR-5585-5p, hsa-miR-5586-5p, hsa-miR-5589-5p, hsa-miR-5691, hsa-miR-5692a, hsa-miR-578, hsa-miR-5787, hsa-miR-584-5p, hsa-miR-6088, hsa-miR-615-3p, hsa-miR-616-5p, hsa-miR-619-5p, hsa-miR-629-5p, hsa-miR-640,
hsa-miR-646, hsa-miR-6499-3p, hsa-miR-650, hsa-miR-6504-3p, hsa-miR-6506-5p, hsa-miR-6511a-5p, hsa-miR-6513-3p, hsa-miR-6514-5p, hsa-miR-663b, hsa-miR-665, hsa-miR-6727-3p, hsa-miR-6747-3p, hsa-miR-6758-5p, hsa-miR-6765-5p, hsa-miR-6768-3p, hsa-miR-6778-3p, hsa-miR-6779-5p, hsa-miR-6780a-5p, hsa-miR-6784-5p, hsa-miR-6785-5p, hsa-miR-6787-3p, hsa-miR-6790-3p, hsa-miR-6794-3p, hsa-miR-6799-5p, hsa-miR-6805-3p,
hsa-miR-6806-5p, hsa-miR-6808-5p, hsa-miR-6814-5p, hsa-miR-6821-3p, hsa-miR-6842-3p, hsa-miR-6844, hsa-miR-6856-5p, hsa-miR-6859-5p, hsa-miR-6879-3p, hsa-miR-6883-5p, hsa-miR-6884-5p, hsa-miR-6885-3p, hsa-miR-6893-5p, hsa-miR-7-5p, hsa-miR-7106-5p, hsa-miR-7107-5p, hsa-miR-7108-5p, hsa-miR-7114-5p, hsa-miR-7151-3p, hsa-miR-7153-5p, hsa-miR-7155-3p, hsa-miR-7160-5p, hsa-miR-7161-3p, hsa-miR-758-5p, hsa-miR-760,
hsa-miR-770-5p, hsa-miR-7705, hsa-miR-7977, hsa-miR-8055, hsa-miR-8062, hsa-miR-8069, hsa-miR-8075, hsa-miR-8079, hsa-miR-8082, hsa-miR-877-5p, hsa-miR-892c-3p, hsa-miR-93-5p, hsa-miR-935, hsa-miR-940
